phosphoglycerate mutase activity (GO:0004619)
Homo sapiens, miEAA, GO Annotations indirect mature

microRNAs (113):
hsa-miR-3907, hsa-miR-6801-5p, hsa-miR-3688-3p, hsa-miR-324-5p, hsa-miR-4652-5p, hsa-miR-499a-3p, hsa-miR-3144-5p, hsa-miR-541-5p, hsa-miR-141-3p, hsa-miR-615-3p, hsa-miR-4645-3p, hsa-miR-6799-5p, hsa-miR-8076, hsa-miR-5683, hsa-miR-6772-3p, hsa-miR-657, hsa-miR-6810-5p, hsa-miR-367-3p, hsa-miR-486-3p, hsa-miR-3191-3p, hsa-miR-3689a-3p, hsa-miR-4700-5p, hsa-miR-4728-5p, hsa-miR-4504, hsa-miR-5589-3p,
hsa-miR-190a-5p, hsa-miR-92a-3p, hsa-miR-1343-3p, hsa-miR-4441, hsa-miR-7845-5p, hsa-miR-193b-3p, hsa-miR-186-5p, hsa-miR-6743-5p, hsa-miR-4688, hsa-miR-3619-5p, hsa-miR-6721-5p, hsa-miR-3126-5p, hsa-miR-1207-5p, hsa-miR-6883-5p, hsa-miR-6757-3p, hsa-miR-6510-5p, hsa-miR-4270, hsa-miR-483-3p, hsa-miR-143-5p, hsa-miR-6875-5p, hsa-miR-1233-5p, hsa-miR-4697-3p, hsa-miR-6852-5p, hsa-miR-4763-3p, hsa-miR-17-5p,
hsa-miR-3184-5p, hsa-miR-214-3p, hsa-miR-6778-5p, hsa-miR-6873-5p, hsa-miR-30b-3p, hsa-miR-6733-3p, hsa-miR-4302, hsa-miR-4268, hsa-miR-144-3p, hsa-miR-3148, hsa-miR-96-5p, hsa-miR-499b-3p, hsa-miR-4330, hsa-miR-196a-5p, hsa-miR-6124, hsa-miR-2467-3p, hsa-miR-6783-3p, hsa-miR-190b-5p, hsa-miR-4448, hsa-miR-934, hsa-miR-4530, hsa-miR-4667-5p, hsa-miR-92b-3p, hsa-miR-634, hsa-miR-181d-5p,
hsa-miR-25-3p, hsa-miR-3944-5p, hsa-miR-363-3p, hsa-miR-423-5p, hsa-miR-6780a-5p, hsa-miR-4739, hsa-miR-6779-5p, hsa-miR-1245b-3p, hsa-miR-93-5p, hsa-miR-7112-5p, hsa-miR-484, hsa-miR-3618, hsa-miR-4756-5p, hsa-miR-7106-5p, hsa-miR-576-3p, hsa-miR-939-3p, hsa-miR-200a-3p, hsa-miR-149-3p, hsa-miR-582-5p, hsa-miR-32-5p, hsa-miR-3934-3p, hsa-miR-3665, hsa-miR-3689c, hsa-miR-542-3p, hsa-miR-4795-3p,
hsa-miR-6742-3p, hsa-miR-1321, hsa-miR-331-3p, hsa-miR-761, hsa-miR-8089, hsa-miR-589-5p, hsa-miR-3689b-3p, hsa-miR-483-5p, hsa-miR-1273h-5p, hsa-miR-139-5p, hsa-miR-6754-5p, hsa-miR-6785-5p, hsa-miR-6804-5p
